# RAF265

Organism: Homo sapiens
Source: DSigDB
Evidence: PubChem bioassay activity

Targets (1):
- YES1 (YES proto-oncogene 1, Src family tyrosine kinase): Potency 2.4424 uM
